inner SZ in dorsomedial extrastriate cortex
Homo sapiens, Harmonizome dataset Allen Brain Atlas Prenatal Human Brain Tissue Gene Expression Profiles

Set type: tissue
Association: gene-tissue associations by differential expression of gene across tissues
Measurement: gene expression by microarray

High expression (1323):
OR1A2 H2AB1 DSCC1 LOC494141 FBXL8 RASGEF1B SAT1 SKA2 SMAD4 ST13 SNRNP27 SAAL1 SETD7 PSEN1 GPR32 MIR17HG ST13P1 LRP8 DBR1 NCK1 DMRTB1 OR9G4 SNRPE BMPR1A GAS1
LYSET ETNK1 LOC653653 ST13P18 RAB4A DPY19L1 CIAO2A PATZ1 PTX3 RSBN1 ZNF140 DDX55 MACF1 ZNF559 PIN4P1 SDCBP CORO1C ACKR2 NFYB UPP2 CETN3 UNG CNOT7 KBTBD2 TUBGCP3
ABCB7 EXOSC3 TP53INP1 CMTR2 EAPP TFB2M RPS6KB1 OR4F21 ST13P2 ATAD5 KLRD1 C3orf38 SLC25A31 CHRNA5 UNC50 HAPSTR1 RBBP9 UNC5D HAUS1 CTR9 LEPROTL1 CCNG2 ZBTB14 HJURP MRPL42
C5orf34 YIPF4 CYB5R4 MMADHC PCDHGB1 PECR XPOT RPS4Y1 OARD1 CNOT8 LOC554174 LMNB1 ST13P4 WDFY2 RABL3 BCCIP USP3 NSUN3 RAB27A FAM221A STAG1 RPL39L TMEM89 MAD2L1 CCDC50
ARF6 EIF2AK3 PCGF6 MITD1 TXNRD1 MED17 RCN2 RPS3 KBTBD12 ASF1A C19orf38 ZNF266 HMGN3 ZNF189 LOC81691 OPN3 USP12 WDFY3 MTRF1 SNX5 PRKX NHLH1 KRT8P45 GCG C7orf33
RNF148 NONO HSD17B11 PDSS1 HPSE MRPL50 APIP THAP12 DDX60 TUBD1 CFAP97D1 PFKFB3 PPP2R1B FUNDC1 MYT1 HNRNPLL QSER1 NKAIN3 TVP23C BAZ1A AMBP HDAC8 CBR4 IGFBPL1 TIAL1
PTPN12 SORBS2 MAT2B STAM MRGBP GPN3 ERI1 KBTBD3 MARCHF5 PIGM AFDN ICE1 TATDN1 RHAG UBE2D3 TRIP12 KLHL7 ZNF773 PBX2 HBP1 TMED2 TP53BP2 MTX3 PAIP1 SMURF2
HNRNPA1L2 NUDT21 SMC3 DENND4C EIF3E ZNF438 YIPF6 CKS1B PLA2G4E SENP8 GLIDR MSL2 BAZ2B PNN PAIP2 BET1 CNR1 TMPO KRCC1 NPM1P39 SUMO1P1 CCNT2 KRT16P2 SYF2 SERP1
RAMAC GMCL1 RPL30 CEBPG SMIM20 HBE1 NUP160 NKX3-2 PGAP1 PEX11G PRPF18 HNRNPA1P35 RALGAPA2 HELLS DPM1 SLC35A5 MPPED2 CPNE3 NEMP1 CECR2 ACSM3 FEM1C NMD3 CENPI FRMD6
CCL5 NSMAF GPBP1L1 DEPDC1 CCNL1 RPS4Y2 CEP135 PRDX1 DCAF13 TANK SEC22A APPL2 ANGPTL1 FLJ44635 KHDC4 ASPH MSANTD4 ZNF695 FCGBP PSMA1 RNF170 RNF20 MRPL9 ZMYM1 TENT5C
RNASEH2B PANX1 CACUL1 DHX9 FANCF FRG1BP CENPU SYNE2 PPIL3 LY6G6D PUDP IER3IP1 FBXL20 SRP9 H2BC21 TRMT11 ZNF137P SUMO2 RAD1 ZNF486 ECT2 H2AZ2 PHF5A KDM6A ZNF230
LOC100506282 GMFB HADHA MRPL51 PARP11 TP53 GCA ACP1 POGLUT1 CCDC77 CEP350 TPT1P9 SLC25A52 FIRRM CHCHD3 SUMO1 SLC33A1 KLHL24 DMRTA1 MIB1 METTL18 ERH METTL14 DDX3X TENT2
LRR1 UBA2 DHX40 ARID2 CELF2 ZNF451 ZNF397 SOCS4 LRRC58 SP3 APEX1 DUOXA1 GNG10 PSMA4 EOMES C9orf72 ABHD3 HNRNPA1P60 EBLN2 HNRNPA1P33 ATAD2 ZSCAN31 MORC3 SNHG1 MGC72080
RFFL CLNS1A MGME1 LTBP3 NOX4 ZCCHC9 TPT1P4 PTGS1 PCMTD2 SUMF1 TTC32 LINC00654 G3BP1 RAD51AP1 LOC649330 CKAP2 SLC35B3 MFN1 CEP120 KTN1-AS1 PPP1R17 ZCCHC4 ANXA9 NKAP CXCR2
GNPDA2 HAUS3 SMARCE1 CUL4B PAK1 CRIPT USP44 SNRPEP4 COPB1 BICD1 CDKN2AIP PLS1 AK3 ESD FBXO30 DNAJC9 FOXN2 ACADM KIF20B OR1L4 JKAMP UHMK1 EIF3M PPP4R1 SSBP1
SLC25A24 TNFSF18 MTHFSD ARPP19 DCUN1D5 COMMD10 ADH5 ZWINT POLR2H ZNF217 HMGN1 STAT3 AFF4 CENPW H4C8 LCMT2 SPPL2A HMGB3P27 ZNF791 PAPOLA FUNDC2 UBE2NL ZNF93 TRIP13 ACTR6
NUP37 RAD17 PRKY THUMPD1 HMGN4 PCNA BTF3P11 LCOR LOC286359 RAB21 MAPRE1 ITPRIPL1 ZNF670 ZNF530 POLR2M SLC39A6 PHLDA1 ADAM9 ABCA11P FZD3 TSN ZNF26 OSTCP2 CHMP3 XRCC4
NEK4 EEF1AKMT2 LOC100133131 LOC100129492 FIGNL1 HNRNPC EXOSC9 ZNF639 PAG1 SLC38A2 PARPBP GP1BA OR4C11 TFAMP1 GON7 CLK1 ZNF562 SLC2A5 APPBP2 ZNF24 TRIM59 ADNP2 OSTC MUSK TCFL5
SLC30A1 NUP155 SNAP23 UCP2 SNX2 ARHGEF38 ANKRD10 H2AZ1 GRTP1 CINP RBM7 SORBS1 GTF2E1 SETSIP ZC3H12C RACGAP1 LARP7 CPSF3 BRD7 RFWD3 LOC100128416 STON1-GTF2A1L CPOX UTP18 ASB1
SLC16A9 ARFGEF2 SIRT1 DCPH1 TMX1 TICAM2 TTK ZNF410 CCDC93 CTPS2 LOC401777 BRIX1 PHIP KYAT3 MTMR11 ZNF253 HELT TMA16 GTF3C3 LAMTOR3 TSNAX ZNF321P CA12 MANEA ZNF426
RMND1 BUB1 AKAIN1 ANGEL2 PRPF38B NSMCE4A FBXO5 STAP1 CREB1 TOP1 BRD7P3 TMEM237 CAND1 PCDHB11 CMTM2 CCNB1IP1 DEPDC1B EIF1AY TIFA PTGES3 LOC644563 HNRNPDL PPWD1 PRMT3 SDHCP2
HAT1 KNTC1 P2RX4 DDX31 PLGRKT NPM1 PHF21B STX8 ISY1 WDHD1 SLC25A30 MED20 ATP6V1G3 HMGA2 MAP3K1 ST8SIA1 NHEJ1 NYNRIN SOCS6 TRIM33 SENP2 RMI2 SHCBP1 TEX30 PXDNL
SLC71A2 RBM39 JUND ZNF701 NOM1 RAB12 INSM1 FARS2 SP1 ARMC1 TOR1AIP1 IL6R PCBP2 PLCB3 GTF2A2 MIR924HG LEMD1 NOC3L GRHL1 VRK1 ZFYVE16 LARP4 HNRNPA1 ZFP62 LIFR
RRM2 CCDC88C USP8 SASS6 GUSBP1 PHKA1 MOB1A ORC6 NCAPG2 SPG21 MYO6 HNRNPA2B1 CEPT1 LYAR HMGB3P1 TADA1 HASPIN ABCD3 MGC16275 TBC1D22B OSER1 AASS CCDC121 BTF3L4 H3P6
C8orf88 SRSF11 ASPM RAP1A TFRC MSH6 MTERF3 NUF2 BAGE4 ZRANB1 SNAPC3 FABP5P3 PSMA8 MRPL45 TRA2B ZNF799 TRPM7 ZNF578 MPHOSPH9 GNPAT NFYC-AS1 WSB1 HMGB3P6 PBK NUP54
ERBIN INPP5B SEPSECS L3HYPDH BUB3 LOC100129484 ITPRID1 ACAP2 GSAP GABPA CCDC28A AKT1S1 NPHP3 TOMM5 SMC1A PHKB UBXN2A ITGB7 ANTXR2 TWNK SAXO6 KXD1 BIRC2 CREM CCNA2
SELENOT USO1 ETFA MBTPS1 BCL2A1 MOCS3 FOXG1 CPSF4L DNAAF2 PIK3CA CHST10 CARD8 TRIM43 PREX1 PIGF COA5 API5 RAB3GAP2 TAF1A DDIAS CHEK1 HMGB1P1 ILKAP ZNF12 PRKD3
MOSPD2 MELK POLE2 CREB3L4 RBM26 GK3 GAR1 CLRN1 IGF2BP3 BICC1 BAG5 METTL23 MRPL39 ZKSCAN4 CWF19L2 RBPJP6 ZNF286A LOC283683 KIFBP MASTL WAC TRIM31 CHMP1B MAGOHB NDUFB5
ZNF320 HOXA6 RND3 YEATS4 H2AC21 GCNT4 FMR1 LOC727930 HNRNPA3 CDC45 ROBO2 ITPRIP CTSO PIGA ACSM1 VBP1 SYNRG BMS1P1 C1GALT1C1 GART MAML1 PPM1D RAB28 RRM1 RAD52
CDC14C BCAS2 ZNF830 DSN1 ZNF135 MRPL13 TRIAP1 TMEM98 GABPB1 ADGRA3 RIOK2 CRTC3 CDC23 TCERG1 RNFT1 TBC1D1 PLK4 FPGT NSMCE2 ZNF501 RBM8A SLCO5A1 LSM5 MAP3K7 H2BC3
IMPG2 SCAF8 ARHGEF39 CBX3 FAM111A RFC4 CGB5 BEST1 HSPA14 SFT2D2 PRPF39 CELSR1 ZNF525 LSM6 ANAPC4 TGIF2 NNMT ZW10 LINC03040 ATP6V0E1 RBM34 LGALS3 FMO2 DIP2B FBXO8
ASB3 PDZK1IP1 HACE1 NAT1 CENPH METAP2 ZNF664 MXD3 TOMM20P4 SGO2 ZNF547 SLCO4C1 ZNF420 CNTLN HNRNPF ZNF792 HAUS6 POC1B PSIP1 C18ORF21 SETP10 DNAJA1 TARDBP IST1 PAFAH1B2
CDCA2 ALS2 XBP1 RHOT1 SEC23IP SLC12A8 CYFIP1 HMGB2 GPX3 ZIK1 ZNF177 SLC35F5 H2BC11 MFSD1 H1-1 CC2D2A CERS5 MARCHF7 RIF1 GOLGA8A SKIC8 RAN ZNF181 FAIM CENPQ
SMUG1 TMEM128 PAXBP1 SHLD1 PDCL SALL3 ZNF732 CDK1 MNX1 ING5 PSMB8 XPO7 VPS33A ZNF564 APTX RAB8B LDLRAP1 CDK2AP1 PYROXD1 MCM8 GPN1 ZC3H8 H2BC15 TPRKB NDP
CHD7 TIMM8A METTL4 FABP5 CFAP58 HNRNPA3P1 RPL3P2 LATS1 PSME4 NIPBL CENPC CASP3 FXYD3 SCARNA17 ELAVL1 PRKCQ-AS1 STX16 MIS18BP1 CLEC2D TMEM68 PLSCR1 WDR76 UBR7 RICTOR TMEM167A
PLAC8L1 ANKHD1 SPTY2D1 IL21 ATP5PF PEX11A MED1 JRK ERI2 PRTFDC1 H1-5 TMEM87A IFT52 SUZ12 DNAJC1 ZBTB1 DTWD1 SAMSN1 NUP98 CDKN3 GNS VEZT KIF14 PSMD6 PCLAF
SPAG9 NUP107 CHD1 HNMT EPM2A H2BC26 G2E3 KRTAP25-1 LTA4H SKA1 ITGAL FUBP3 RTRAF POP4 TBC1D15 MRPL19 RHPN1-AS1 CENPE RBMX PEX2 LRIG3 PDS5A ARHGEF2 POLQ MED28
ING1 DEPDC7 CD48 ZNF227 NASP CDCA8 MIR99AHG MAMDC2 CDCA7 CHRDL1 ANLN RCE1 VAMP3 SPRTN BTN2A1 PARP14 TMEM39A ABHD1 CENPA LRBA TFB1M LOC100127886 PITPNC1 ZNF222 ZNF439
HSPA4 WBP4 SECISBP2L MIR9-3HG BUB1B H2BC14 C19orf18 MTAP LSM14A LOC442572 DDX50 MCM10 DCLRE1C PEX13 TAS2R5 TPT1P8 MND1 BOD1 ALPI MAST4 TCP1P3 FRS2 IGF2BP1 MED23 NDUFAF6
CKS2 ALG13 NAPSB MALT1 TMEM18 PCMTD1 ARID4B VIRMA CHIT1 KIF18A WARS2 LINC01560 OR8I2 OR7E5P NSA2 WTAP ITGB1 CCT8 VANGL2 TOP2A GATM EDEM1 RECQL CAAP1 DMRTA2
UBE2D2 DENR GEMIN2 ZNF610 MEX3B HMGB3P24 MSH2 PLEK SINHCAF ITLN1 PRPF40A INSIG2 DBF4 IGFLR1 GADD45A PLAG1 NPL PSMD14 ZNF367 LOC344382 ZNF347 CEP55 GTF2I TOP1P1 ZNF808
ZFY LTBP1 CHCHD7 IL18RAP MRPS30 ITGA2 ATG10 GIN1 IARS2 NDC1 DLGAP5 CCR3 MIS12 NIFK CDV3 CNOT6 PIGN TNRC6A CEP44 MTARC2 LOC730101 FAAH2 PLIN2 BKGD ESCO2
TIMELESS RPS24 AFG3L1P PIN4 GMNN C2CD3 UBQLNL SNORD22 SARNP CCNB1 TOP1P2 TMEM200C MRM2 C15orf40 SMG8 CD59 SNX1 MMRN1 ART4 STAT5B HPD KRTAP12-2 ZNF615 FBXO40 CCDC141
ELOVL2 TOM1L1 RO60 GPR146 GLCE ICMT-DT LRRC61 P4HA1 UBE2E1 SCD CEP20 TMSB15B NBR1 NAP1L1 ANP32E CASC15 ADPGK STAG2 GCC1 SLC35D1 PGBD2 CCNB2 MGC70870 PLEKHO2 OR10V1
H3C8 CDKN2C TRMO RTKN2 MCM6 GTF2H3 LAPTM4B HES6 PARN CEP70 MDFIC PRR13 ZNF69 LIAS CTBP2P4 SARS2 CUL1 MTF2 ZFAND5 KDM3B C18orf32 TMEM253 BOD1L2 SAP30 KCTD20
UBR5 SDHC SKIDA1 CENPN RPA3 COQ2 SPC25 GAFA3 NFE2L2 CENPK NPAT FRG1 CCNE2 SEC11A FCAMR AGO2 RNASE4 NUP153 SH2D1A GLE1 RTTN SOX21 RUMY4 KATNA1 NAE1
RPS27L H2AC6 MKLN1 PABIR3 RSRP1 MYD88 H2AC4 H2AB2 H2BC10 ATP5PO ALG14 LOC646517 DRAM2 NGDN FER1L6-AS2 LIPA RPL39 LOC727803 RIN2 DBF4B EXO1 SMYD4 BMI1 PJVK SEPHS1
KCNAB3 RLN2 H2BC8 QRSL1 KIF19 ACADSB IL17RC WDCP XPO1 NCBP1 MBTD1 YOD1 MPDU1 BRCA2 DOLK H2BC5 ZNF407-AS1 SLC4A1 ELL E2F2 H2AC12 SYCE2 ZMYM6 NUDCD2 RGS18
FAM114A2 C1QL1 SIVA1 ADH4 DHRS9 KCNH7 HIF1AN CHEK2P2 SOAT1 MTRES1 NFYA CNMD UBE2Q2 NT5C2 DUSP10 CCDC152 MLLT10 ZNF333 ADSL CTDSP2 ZNF212 HNRNPK SMARCA5 RPL8 SLCO1C1
COL9A3 CHEK2 ACTL6A CSNK1A1L ANAPC10 PIM1 DMRT3 COA1 CDC25C RHOBTB3 RMP64 CCDC15 TMEM97 LILRB2 TMEM14B GRXCR2 RIGI ZNF20 H2AC16 NAB1 SLC5A4 PRKG2 SMIM15 NEUROD4 BBS2
LOC729317 LDLRAD3 C1DP3 TIGD6 ZFX MRC2 H4C1 TNFRSF25 PRIM2 NIPSNAP2 ZNF606 ORC2 ETAA1 OXSR1 SPIRE1 COIL PRIM1 LCA5 TFAP2C DRC8 CLEC1B DUT PDK4 DLL1 H2BC9
NUCKS1 ZNF516 C5orf15 MCM3 FXR1 PSMC6 CCNK DLGAP1-AS2 IFT70B ZNF682 SOX9-AS1 ABCA4 UBE2C ATL3 DENND5A DND1P1 POLR2B EZH2 SCRT1 HMGB3P22 STIL POC1A PGRMC2 FNDC3A KICS2
SERINC2 ZNF705A HINT3 MEX3C TRAF3IP2 KCTD6 WDFY3-AS2 PPIL4 ZNF705D THSD1 ICE2 FAM111B MOXD1 CRBN MFSD8 PDE1C DDX20 SNHG5 LTAP1 CCND2 MIRLET7BHG IL18 GALK2

Low expression (290):
ABCA17P, LRRC73, PRR29, PCSK2, LGI2, TMEM125, PCP4, ALCAM, PRRT4, KIRREL3, PGBDF, EFNA5, DRC11, SLC22A1, RASGEF1A, TNK2, GNAL, DIS3L, CRY2, SEC14L5, NAGLU, CRLF2, SPACA9, TRPC4, IL17REL,
SLC30A10, FBXL18, RUNDC1, PACSIN1, SNAI1, DRC2, SMTNL2, LETR1, XKR4, CDH13, POMT1, SPRN, IQCH, PKNOX2, FAM133A, ZNF425, CALHM6, IFT22, RHBDD3, RGS11, RGS6, TNFAIP2, ATP1A1, STPG1, FAM120A2P,
ANKRD54, ATG9B, SLC43A1, ATP2B3, CSMD3, CRYBB3, IFITM10, DDX54, LGALS13, TNFRSF6B, REG3G, SORCS1, ANKRD18A, ATP1A4, B3GNT4, RIIAD1, GPI, CABIN1, LGI1, FGF7, FAM135B, SQSTM1, SPMAP2, PRICKLE2, RAB24,
EEF1A1P24, LHFPL7, IFFO2, BOK, PACS1, LRFN5, BRINP1, ZNF329, INHBE, GDA, CRLF1, ABLIM1, KCTD17, SPATA17, ARHGAP20, SLC2A11, INAFM1, PRAF2, ERICH2, ESPNL, FAM169A, SDK1, GREM2, PROCA1, LOC440934,
SLC6A17, TECPR2, KAZN, GPR153, GFPT2, CX3CL1, PTPN5, SCAP, GRINA, FDX2, FZR1, SLC2A13, DGCR6L, NRG2, SNX21, SLC4A3, ABHD17AP3, CCDC30, GPA33, SFTPD, CACNG8, TOM1L2, HSD11B1L, CALB1, PNMA5,
PTPRT, PATE2, KIF17, LONRF2, C3orf18, ZNF592, FOXH1, CACNA2D3, ZNF556, TCEAL6, TMEM191A, COMTD1, PDGFA, VWC2, ANO3, CXCL14, CALM3, PTPN23, SLC16A7, PDIA2, TLX1NB, EGR4, PYGM, ZNF703, DHRS13,
WNT10B, SAMD5, TBC1D9B, CEND1, ARHGEF4, SEPTIN4, TENM2, ARL2, HSDL2-AS1, MGLL, DUSP5, BRICD5, F8A1, CDK20, MDGA2, CDC42BPB, FAM156A, SLC1A1, LOC653513, PITPNM1, TNFSF9, PRR7, TMEM191C, ADAM19, LRRC56,
CCDC178, RASIP1, DDN, TMEM38A, MTUS2, MESP1, ESRRG, PRKCG, NOVA2, DGKI, PRKAA2, NPPB, ZMYND10, OGDHL, RHOBTB2, PLA2G5, TRIM71, KCTD21, SACK1H, LOC728485, CALN1, FGF14, ATXN2, LOC642852, LZTS3,
AJAP1, PSMG4, DIRAS3, TRH, FBXO2, FRMPD3, ARHGEF37, GATD1, ACSL4, RNF126, RNF208, LMLN, DHX58, RAB41, RASGRF2, OR51B5, CUEDC1, PRSS3, TRAF7, KCNA5, CACNA2D2, SHROOM2, SSTR1, OR4X1, WNT2B,
SHISA4, LMNTD2, C2orf15, DDX28, FGF18, C2CD4C, ANKS1A, SLC39A13, RAB11FIP5, CLDN9, NPRL2, TTC23L, LOC644189, CTF1, ZNF470, DEAF1, DICER1-AS1, MEG3, HCN4, LOC440461, FGF7P6, GOLGA2P11, TMEM229B, MAP9, BRD3OS,
INTS3, JMJD7-PLA2G4B, SLC27A3, PABPC1L2B, LINGO2, LYZL1, FRRS1L, FAAH, NUPR2, GAS2L1, TRIM67, LRFN3, STAR, TSPY1, LHFPL6, ASCL2, MAP7D2, SYTL2, GPR61, MCRIP2, NECTIN3, PEBP1, BEX5, GREB1, SCN4B,
SPATA20, FREM2, FBRS, SLC22A15, PABPC1L2A, DGKZ, ITGAM, DNAJC6, P2RX5, NEGR1, ZDHHC24, MELTF, OPN1MW, ARL3, RAB3B
